Organism: Schizosaccharomyces pombe
Source: Gene Ontology annotations
Aspect: biological process
Evidence codes: IMP mutant phenotype

Genes annotated directly (2):
- avt5 (vacuolar amino acid transmembrane transporter Avt5): involved in, IMP PMID:20388511
- vba2 (vacuolar amino acid uptake transporter): involved in, IMP PMID:20944394

GO term: L-arginine transmembrane import into vacuole
The directed movement of L-arginine into the vacuole across the vacuolar membrane.
Identifier: GO:0090518
Synonyms: vacuolar arginine import
Parent terms: is a basic amino acid transmembrane import into vacuole; is a L-arginine transmembrane transport
